# cytosolic ribosome

Organism: Homo sapiens
Source: Gene Ontology annotations
Aspect: cellular component
Evidence codes: IBA biological aspect of ancestor; IDA direct assay; IEA electronic annotation; ISS sequence or structural similarity; TAS traceable author statement

A ribosome located in the cytosol.

Genes annotated directly (96):
- EEF1A1 (eukaryotic translation elongation factor 1 alpha 1): is active in, IDA PMID:36638793
- RPL22 (ribosomal protein L22): part of, IDA PMID:23636399
- PELO (pelota mRNA surveillance and ribosome rescue factor): is active in, IDA PMID:27863242; IBA
- RPL27 (ribosomal protein L27): part of, IDA PMID:23636399
- RPL18A (ribosomal protein L18a): part of, IDA PMID:23636399
- LTN1 (listerin E3 ubiquitin protein ligase 1): is active in, IDA PMID:25578875
- RPL28 (ribosomal protein L28): part of, IDA PMID:23636399
- RPS16 (ribosomal protein S16): located in, IEA | part of, IDA PMID:23636399
- UBC (ubiquitin C): is active in, IBA
- RPS10 (ribosomal protein S10): located in, IEA | part of, IDA PMID:23636399
- ABCE1 (ATP binding cassette subfamily E member 1): is active in, IDA PMID:20122402; IDA PMID:21448132
- RPL13A (ribosomal protein L13a): part of, IDA PMID:23636399
- RPL32 (ribosomal protein L32): part of, IDA PMID:23636399
- RPL23A (ribosomal protein L23a): part of, IDA PMID:23636399
- RPS15A (ribosomal protein S15a): part of, IDA PMID:23636399
- RPL38 (ribosomal protein L38): part of, IDA PMID:23636399
- RPS3A (ribosomal protein S3A): part of, IDA PMID:23636399
- ASCC3 (activating signal cointegrator 1 complex subunit 3): is active in, IDA PMID:36302773
- RPS9 (ribosomal protein S9): part of, IDA PMID:23636399
- RPL30 (ribosomal protein L30): part of, IDA PMID:23636399
- RPSA (ribosomal protein SA): part of, IDA PMID:23636399
- RPS19 (ribosomal protein S19): located in, IEA | part of, IDA PMID:23636399
- GCN1 (GCN1 activator of EIF2AK4): is active in, IDA PMID:36638793
- RNF14 (ring finger protein 14): is active in, IDA PMID:27863242; IDA PMID:36638793
- RPS5 (ribosomal protein S5): located in, IEA | part of, IDA PMID:23636399
- RPL9 (ribosomal protein L9): part of, IDA PMID:23636399
- RPS3 (ribosomal protein S3): located in, IEA | part of, IDA PMID:23636399
- NEMF (nuclear export mediator factor): is active in, IDA PMID:25578875; IDA PMID:33909987
- RPS15 (ribosomal protein S15): located in, IEA | part of, IDA PMID:23636399
- RPL21 (ribosomal protein L21): part of, IDA PMID:23636399
- RPL8 (ribosomal protein L8): part of, IDA PMID:23636399
- RPS18 (ribosomal protein S18): located in, IEA | part of, IDA PMID:23636399
- FAU (FAU ubiquitin like and ribosomal protein S30 fusion): is active in, IBA | part of, IDA PMID:23636399
- RPL4 (ribosomal protein L4): part of, IDA PMID:23636399
- RPS6 (ribosomal protein S6): is active in, IDA PMID:8706699 | part of, IDA PMID:23636399
- RPS17 (ribosomal protein S17): located in, IEA | part of, IDA PMID:23636399
- UBA52 (ubiquitin A-52 residue ribosomal protein fusion product 1): is active in, IDA PMID:39048817; IBA | part of, IDA PMID:23636399
- RPS23 (ribosomal protein S23): located in, IEA | part of, IDA PMID:23636399
- RPS4X (ribosomal protein S4 X-linked): part of, IDA PMID:23636399
- RPL11 (ribosomal protein L11): part of, IDA PMID:23636399
- UBB (ubiquitin B): is active in, IBA
- EIF2AK4 (eukaryotic translation initiation factor 2 alpha kinase 4): located in, ISS
- HBS1L (HBS1 like translational GTPase): is active in, IDA PMID:27863242
- RPL23 (ribosomal protein L23): part of, IDA PMID:23636399
- RPL10 (ribosomal protein L10): part of, IDA PMID:23636399
- RPL29 (ribosomal protein L29): part of, IDA PMID:23636399
- RPS7 (ribosomal protein S7): part of, IDA PMID:23636399
- RNF25 (ring finger protein 25): is active in, IDA PMID:27863242; IDA PMID:36638793
- RPL26 (ribosomal protein L26): located in, IDA PMID:16213212 | part of, IDA PMID:23636399
- RPS27 (ribosomal protein S27): part of, IDA PMID:23636399
- RPL35 (ribosomal protein L35): part of, IDA PMID:23636399
- RPLP0 (ribosomal protein lateral stalk subunit P0): part of, IDA PMID:23636399
- RPL19 (ribosomal protein L19): part of, IDA PMID:23636399
- RPS27A (ribosomal protein S27a): is active in, IBA | part of, IDA PMID:23636399
- RPL31 (ribosomal protein L31): part of, IDA PMID:23636399
- RPL7 (ribosomal protein L7): part of, IDA PMID:23636399
- RPS11 (ribosomal protein S11): located in, IEA | part of, IDA PMID:23636399
- RPS21 (ribosomal protein S21): located in, IEA | part of, IDA PMID:23636399
- ISG15 (ISG15 ubiquitin like modifier): is active in, IBA
- RPL34 (ribosomal protein L34): part of, IDA PMID:23636399
- RPL39 (ribosomal protein L39): part of, IDA PMID:23636399
- RPS20 (ribosomal protein S20): located in, IEA | part of, IDA PMID:23636399
- RPL37A (ribosomal protein L37a): part of, IDA PMID:23636399
- RPL13 (ribosomal protein L13): located in, TAS PMID:9582194 | part of, IDA PMID:23636399
- RPL37 (ribosomal protein L37): part of, IDA PMID:23636399
- RPS8 (ribosomal protein S8): part of, IDA PMID:23636399
- RPL5 (ribosomal protein L5): part of, IDA PMID:23636399
- RPL36 (ribosomal protein L36): part of, IDA PMID:23636399
- RPL17 (ribosomal protein L17): part of, IDA PMID:23636399
- RPS24 (ribosomal protein S24): part of, IDA PMID:23636399
- RPL14 (ribosomal protein L14): part of, IDA PMID:23636399
- RPLP1 (ribosomal protein lateral stalk subunit P1): part of, IDA PMID:23636399
- RPL7A (ribosomal protein L7a): part of, IDA PMID:23636399
- RNF10 (ring finger protein 10): is active in, IDA PMID:34348161; IDA PMID:39609413; IDA PMID:39947182; IDA PMID:39947183
- RPL6 (ribosomal protein L6): part of, IDA PMID:23636399
- RPL10A (ribosomal protein L10a): part of, IDA PMID:23636399
- RPL27A (ribosomal protein L27a): part of, IDA PMID:23636399
- GSPT1 (G1 to S phase transition 1): is active in, IDA PMID:15987998
- RPL36A (ribosomal protein L36a): part of, IDA PMID:23636399
- RPS12 (ribosomal protein S12): part of, IDA PMID:23636399
- RPL12 (ribosomal protein L12): part of, IDA PMID:23636399
- USP10 (ubiquitin specific peptidase 10): is active in, IDA PMID:34348161; IDA PMID:34469731
- RPL24 (ribosomal protein L24): located in, IEA | part of, IDA PMID:23636399
- RPS2 (ribosomal protein S2): part of, IDA PMID:23636399
- RPL3 (ribosomal protein L3): is active in, IDA PMID:32669547 | part of, IDA PMID:23636399
- ASCC2 (activating signal cointegrator 1 complex subunit 2): is active in, IDA PMID:36302773
- ZNF598 (zinc finger protein 598, E3 ubiquitin ligase): is active in, IDA PMID:30293783; IDA PMID:36302773
- RPS14 (ribosomal protein S14): part of, IDA PMID:23636399
- ETF1 (eukaryotic translation termination factor 1): is active in, IDA PMID:10445876; IDA PMID:27863242
- RPL15 (ribosomal protein L15): part of, IDA PMID:23636399
- APOD (apolipoprotein D): located in, ISS
- RPS25 (ribosomal protein S25): located in, IEA | part of, IDA PMID:23636399
- RPS13 (ribosomal protein S13): located in, IEA | part of, IDA PMID:23636399
- RIOK3 (RIO kinase 3): is active in, IDA PMID:39947182; IDA PMID:39947183
- RPL18 (ribosomal protein L18): part of, IDA PMID:23636399
- RPL35A (ribosomal protein L35a): part of, IDA PMID:23636399

Genes annotated directly: located in, IEA (5):
RPS10P5, RPS26, RPS26P11, RPS28, RPS29

Further genes annotated to more specific terms (21):
- DDX3X (DEAD-box helicase 3 X-linked)
- DHX29 (DExH-box helicase 29)
- LARP4 (La ribonucleoprotein 4)
- RACK1 (receptor for activated C kinase 1)
- RPL10L (ribosomal protein L10 like)
- RPL26L1 (ribosomal protein L26 like 1)
- RPL36AL (ribosomal protein L36a like)
- RPL37AP8 (ribosomal protein L37a pseudogene 8)
- RPL39L (ribosomal protein L39 like)
- RPL39P5 (ribosomal protein L39 pseudogene 5)
- RPL3L (ribosomal protein L3 like)
- RPL41 (ribosomal protein L41)
- RPL7L1 (ribosomal protein L7 like 1)
- RPLP0P6 (ribosomal protein lateral stalk subunit P0 pseudogene 6)
- RPLP2 (ribosomal protein lateral stalk subunit P2)
- RPS27L (ribosomal protein S27 like)
- RPS4Y1 (ribosomal protein S4 Y-linked 1)
- RPS4Y2 (ribosomal protein S4 Y-linked 2)
- RPSA2 (ribosomal protein SA 2)
- TIFAB (TIFA inhibitor)
- ZCCHC17 (zinc finger CCHC-type containing 17)

Identifier: GO:0022626
Parent terms: is a ribosome; part of cytosol
Child terms with annotated genes: cytosolic large ribosomal subunit (58); cytosolic small ribosomal subunit (42)
